Phenotype: Arterial calcification
Organism: Homo sapiens
Source: Human Phenotype Ontology gene annotations
Pathological deposition of calcium salts in one or more arteries.
Identifier: HP:0003207
Parent terms: is a Vascular calcification; is a Abnormal systemic arterial morphology
Child terms with annotated genes: Coronary artery calcification (4); Generalized arterial calcification (2); Calcification of the aorta (24); Medial arterial calcification (3); Peripheral arterial calcification (1); Intracranial arterial calcification (7); Carotid artery calcification (2)

Genes with this phenotype in their diseases (3):
- ABCC6 (ATP binding cassette subfamily C member 6): arterial calcification, generalized, of infancy, 2 (OMIM:614473, 2/2); Generalized arterial calcification of infancy (ORPHA:51608, very frequent)
- ENPP1 (ectonucleotide pyrophosphatase/phosphodiesterase 1): Generalized arterial calcification of infancy (ORPHA:51608, very frequent)
- NT5E (5'-nucleotidase ecto): Hereditary arterial and articular multiple calcification syndrome (ORPHA:289601, very frequent)

Further genes annotated to more specific terms (31):
- GATA5 (GATA binding protein 5)
- LSM11 (LSM11, U7 small nuclear RNA associated)
- SLC20A2 (solute carrier family 20 member 2)
- XPR1 (xenotropic and polytropic retrovirus receptor 1)
- NKX2-5 (NK2 homeobox 5)
- TREX1 (three prime repair exonuclease 1)
- HGD (homogentisate 1,2-dioxygenase)
- GBA1 (glucosylceramidase beta 1)
- RNASEH2B (ribonuclease H2 subunit B)
- ABCG8 (ATP binding cassette subfamily G member 8)
- PCSK9 (proprotein convertase subtilisin/kexin type 9)
- APOB (apolipoprotein B)
- ADAR (adenosine deaminase RNA specific)
- PDGFB (platelet derived growth factor subunit B)
- SAMHD1 (SAM and HD domain containing deoxynucleoside triphosphate triphosphohydrolase 1)
- RNU7-1 (RNA, U7 small nuclear 1)
- RNASEH2C (ribonuclease H2 subunit C)
- SLC34A2 (solute carrier family 34 member 2)
- NAA60 (N-alpha-acetyltransferase 60, NatF catalytic subunit)
- ROBO4 (roundabout guidance receptor 4)
- IFIH1 (interferon induced with helicase C domain 1)
- NOTCH1 (notch receptor 1)
- ABCG5 (ATP binding cassette subfamily G member 5)
- JAM2 (junctional adhesion molecule 2)
- STAT1 (signal transducer and activator of transcription 1)
- MYORG (myogenesis regulating glycosidase)
- SMAD6 (SMAD family member 6)
- LDLR (low density lipoprotein receptor)
- RNASEH2A (ribonuclease H2 subunit A)
- PDGFRB (platelet derived growth factor receptor beta)
- LDLRAP1 (low density lipoprotein receptor adaptor protein 1)
